Organism: Mus musculus
Source: Alliance of Genome Resources disease annotations
Evidence codes: IEA electronic annotation; TAS traceable author statement

Associated genes (1):
- Bag5 (BCL2-associated athanogene 5): implicated, TAS (Bag5<em1Asay>) PMID:35044787 | implicated via orthology, IEA based on BAG5 (Hsa)

Disease: dilated cardiomyopathy 2F
A dilated cardiomyopathy that is characterized by refractory ventricular arrhythmias and severe heart failure and that has material basis in homozygous mutation in the BAG5 gene on chromosome 14q32.
Identifier: DOID:0081162
Synonyms: CMD2F
Parent terms: is a autosomal recessive disease; is a dilated cardiomyopathy
